normal mitotic spindle length during metaphase
Schizosaccharomyces pombe, PomBase single-locus phenotype annotations

A physical cellular phenotype observed in the vegetative growth phase of the life cycle in which the length of the mitotic spindle is normal (i.e. indistinguishable from wild type) during metaphase.

Identifier: FYPO:0006259
Synonyms: normal mitotic spindle length during metaphase during vegetative growth; normal spindle length during metaphase of mitotic cell cycle; normal spindle length during mitotic metaphase
Parent terms: is a normal subcellular component during vegetative growth; part of normal mitotic spindle

Genes whose perturbation gives this phenotype (9):
- cut14 (condensin complex SMC subunit Smc2): cut14-208 (amino_acid_mutation, Not assayed or wild type, microscopy) PMID:9802907
- dcn1 (neddylation protein Dcn1): dcn1delta (deletion, microscopy) PMID:28455357
- dhc1 (dynein heavy chain, minus-end directed microtubule motor Dhc1): dhc1delta (deletion, microscopy) PMID:24239120
- klp2 (kinesin-14 family minus-end directed microtubule motor Klp2): klp2delta (deletion, microscopy) PMID:24239120
- klp3 (kinesin-like protein Klp3): klp3delta (deletion, microscopy) PMID:24239120
- klp8 (kinesin-like protein Klp8): klp8delta (deletion, microscopy) PMID:24239120
- klp9 (kinesin-6 family microtubule motor protein Klp9): klp9delta (deletion, microscopy) PMID:24239120
- tea2 (kinesin family plus-end directed microtubule motor Tea2): tea2delta (deletion, microscopy) PMID:24239120
- top2 (DNA topoisomerase II): top2-191 (unknown, Not assayed or wild type, microscopy) PMID:9802907
